# muscle cell of abdominal 7 lateral oblique muscle 1

Organism: Drosophila melanogaster
Source: FlyBase phenotype annotations (phenotypic class, or the anatomical structure affected)

Any muscle cell (FBbt:00005074) that is part of some abdominal 7 lateral oblique muscle 1 (FBbt:00058728).

Genes whose perturbation gives this phenotype (2):
- ab (abrupt): ab<clu2> PMID:7498790; ab<clu-1> PMID:7498790; ab<G5> PMID:7498790; 2 more
- Tig (Tiggrin): Tig<x> PMID:9521906

Identifier: FBbt:00000925
Synonyms: A7 LO1 cell
Parent terms: is a muscle cell of A1-7 lateral oblique muscle 1; is a abdominal 7 oblique muscle cell; part of abdominal 7 lateral oblique muscle 1
